Organism: Homo sapiens
Source: miEAA, miRPathDB GO Biological process mature

microRNAs (7):
- hsa-miR-203a-3p
- hsa-miR-3195
- hsa-miR-34a-3p
- hsa-miR-34a-5p
- hsa-miR-34c-3p
- hsa-miR-422a
- hsa-miR-452-5p

microRNA set: regulation of hair cycle
